hyperprolinemia
Homo sapiens, Rat Genome Database disease ontology annotations

An amno acid metabolic disorder that is characterized by the excess of proline in the blood.

Identifier: DOID:0080541
Synonyms: hyperprolinemias; prolinemia; prolinuria; pyrroline carboxylate dehydrogenase deficiency
Parent terms: is a amino acid metabolic disorder
Child terms with annotated genes: hyperprolinemia type 1 (1); hyperprolinemia type 2 (2)
Evidence codes: IAGP association of genotype and phenotype

Genes annotated directly (1):
- NADK2 (NAD kinase 2, mitochondrial): IAGP from ClinVar PMID:25741868

Further genes annotated to more specific terms (3):
ALDH4A1 PRODH LOC120893116
